GO term: transcription-coupled nucleotide-excision repair
Species: Homo sapiens
Database: Gene Ontology annotations
Description: The nucleotide-excision repair process that carries out preferential repair of DNA lesions on the actively transcribed strand of the DNA duplex. In addition, the transcription-coupled nucleotide-excision repair pathway is required for the recognition and repair of a small subset of lesions that are not recognized by the global genome nucleotide excision repair pathway.
Identifier: GO:0006283
Synonyms: TC-NER; transcription-coupled NER; transcription-coupled repair
Parent terms: is a nucleotide-excision repair
Aspect: biological process
Evidence codes: IBA biological aspect of ancestor; IDA direct assay; IEA electronic annotation; IMP mutant phenotype; TAS traceable author statement

Genes annotated directly (12):
- ERCC2 (ERCC excision repair 2, TFIIH core complex helicase subunit): involved in, IDA PMID:8663148; TAS
- ERCC8 (ERCC excision repair 8, CSA ubiquitin ligase complex subunit): acts upstream of or within, IDA PMID:12732143 | involved in, IDA PMID:32142649; IDA PMID:32355176; IDA PMID:34526721; IDA PMID:38316879; 3 more
- ELOF1 (elongation factor 1): involved in, IDA PMID:34108662; IDA PMID:34108663; IDA PMID:38316879
- ERCC3 (ERCC excision repair 3, TFIIH core complex helicase subunit): involved in, IDA PMID:8663148; TAS
- WHR1 (winged helix repair factor 1): involved in, IMP PMID:39353615; IMP PMID:39547223; IMP PMID:39547228; IMP PMID:39547229
- USP7 (ubiquitin specific peptidase 7): involved in, IMP PMID:22466612
- RBX1 (ring-box 1): involved in, IDA PMID:34526721
- XAB2 (XPA binding protein 2): involved in, IDA PMID:10944529
- POLR2I (RNA polymerase II subunit I): involved in, IBA
- ERCC5 (ERCC excision repair 5, endonuclease): involved in, IMP PMID:16246722; TAS
- ERCC6 (ERCC excision repair 6, chromatin remodeling factor): involved in, IMP PMID:10564257; IMP PMID:26620705; IDA PMID:32355176; IDA PMID:34526721; 5 more
- UVSSA (UV stimulated scaffold protein A): involved in, IMP PMID:22466610; IMP PMID:22466611; IMP PMID:22466612; IDA PMID:32355176; 4 more
